Organism: Caenorhabditis elegans
Source: Gene Ontology annotations
Aspect: cellular component
Evidence codes: IBA biological aspect of ancestor; IEA electronic annotation

Genes annotated directly (5):
- rpb-11: part of, IEA; IBA
- rpb-6 (putative DNA-directed RNA polymerases I, II, and III subunit RPABC2): part of, IEA; IBA
- rpb-10 (DNA-directed RNA polymerases I, II, and III subunit RPABC5): part of, IBA; IEA
- rpb-5 (DNA-directed RNA polymerases I, II, and III subunit RPABC1): part of, IBA; IEA
- rpb-9: part of, IBA; IEA

Genes annotated directly: part of, IBA (8):
- ama-1
- F10E9.4 (uncharacterized protein)
- rpb-12 (DNA-directed RNA polymerases I, II, and III subunit RPABC4)
- rpb-2
- rpb-3
- rpb-4
- rpb-7
- rpb-8 (putative DNA-directed RNA polymerases I, II, and III subunit RPABC3)

GO term: RNA polymerase II, core complex
RNA polymerase II, one of three nuclear DNA-directed RNA polymerases found in all eukaryotes, is a multisubunit complex; typically it produces mRNAs, snoRNAs, and some of the snRNAs. Two large subunits comprise the most conserved portion including the catalytic site and share similarity with other eukaryotic and bacterial multisubunit RNA polymerases. The largest subunit of RNA polymerase II contains an essential carboxyl-terminal domain (CTD) composed of a variable number of heptapeptide repeats (YSPTSPS). The remainder of the complex is composed of smaller subunits (generally ten or more), some of which are also found in RNA polymerases I and III. Although the core is competent to mediate ribonucleic acid synthesis, it requires additional factors to select the appropriate template.
Identifier: GO:0005665
Synonyms: DNA-directed RNA polymerase II, core complex
Parent terms: is a nuclear DNA-directed RNA polymerase complex; part of RNA polymerase II, holoenzyme
